# congenital disorder of glycosylation type IIm

Organism: Mus musculus
Source: Alliance of Genome Resources disease annotations
Evidence codes: IEA electronic annotation

A congenital disorder of glycosylation type II that is characterized by infantile onset seizures, hypsarrhythmia, hypotonia, and severe intellectual disability with lack of speech and that has material basis in X-linked dominant inheritance of hemizygous or heterozygous mutation in the SLC35A2 gene on chromosome Xp11.23.

Associated genes (1):
- Slc35a2 (solute carrier family 35 (UDP-galactose transporter), member A2): implicated via orthology, IEA based on SLC35A2 (Hsa)

Identifier: DOID:0070265
Synonyms: CDG2M; CDG IIm; CDGIIm; CDG syndrome type IIm; congenital disorder of glycosylation type 2M; DEE22
Parent terms: is a congenital disorder of glycosylation type II; is a early infantile epileptic encephalopathy; is a X-linked dominant disease; is a developmental and epileptic encephalopathy
